Organism: Homo sapiens
Source: Enrichr library Azimuth Cell Types 2021
Set type: marker genes of a cell type
Resource: https://azimuth.hubmapconsortium.org/

Genes (10):
- MS4A2 (membrane spanning 4-domains A2)
- CD44 (CD44 molecule (IN blood group))
- HPGDS (hematopoietic prostaglandin D synthase)
- GRAP2 (GRB2 related adaptor protein 2)
- TPSAB1 (tryptase alpha/beta 1)
- HDC (histidine decarboxylase)
- CPA3 (carboxypeptidase A3)
- VWA5A (von Willebrand factor A domain containing 5A)
- GATA2 (GATA binding protein 2)
- KIT (KIT proto-oncogene, receptor tyrosine kinase)

Gene list: Basophil/Mast CL0000766
